Organism: Danio rerio
Source: Gene Ontology annotations
Aspect: biological process
Evidence codes: IBA biological aspect of ancestor; IMP mutant phenotype; ISS sequence or structural similarity

Genes annotated directly (3):
- cfap20 (cilia and flagella associated protein 20): involved in, ISS
- npy (neuropeptide Y): acts upstream of or within, IMP PMID:23300705
- agrp (agouti related neuropeptide): acts upstream of or within, IMP PMID:23300705 | involved in, IBA

GO term: positive regulation of feeding behavior
Any process that activates or increases the frequency, rate or extent of feeding behavior.
Identifier: GO:2000253
Synonyms: positive regulation of behavioral response to food; positive regulation of behavioural response to food; positive regulation of feeding behaviour
Parent terms: is a positive regulation of behavior; is a regulation of feeding behavior
Regulates: positively regulates feeding behavior
